EPB41L4B (Homo sapiens): relations recorded in curated interaction databases

EPB41L4B interacts with ABT1 (BioGRID) [PMID 33961781]; ANLN (BioGRID) [PMID 31586073]; ARF6 (BioGRID) [PMID 34079125]; ARL14 (BioGRID) [PMID 35844135]; ARL4C (BioGRID) [PMID 35844135]; ATE1 (BioGRID) [PMID 33961781]; BCAR1 (BioGRID) [PMID 33001583]; BIRC2 (BioGRID) [PMID 33961781]; C11orf52 (BioGRID) [PMID 34079125]; CAMK2B (BioGRID) [PMID 33961781]; CAMK2D (BioGRID) [PMID 33961781]; CASQ2 (IntAct/BioGRID) [PMID 26186194, 28514442, 33961781]; CDC42 (IntAct/BioGRID) [PMID 26496610]; CDH1 (BioGRID) [PMID 25468996]; CRB1 (IntAct) [PMID 17920587]; CWC22 (BioGRID) [PMID 33961781]; CXADR (BioGRID) [PMID 34079125]; CXXC1 (BioGRID) [PMID 33961781]; DDRGK1 (BioGRID) [PMID 32807901]; DGCR8 (BioGRID) [PMID 33961781]; EAF1 (IntAct/BioGRID) [PMID 26186194, 28514442, 33961781]; ELAVL1 (BioGRID) [PMID 19322201]; ERP44 (IntAct/BioGRID) [PMID 26496610]; FADD (IntAct/BioGRID) [PMID 30561431]; GJA1 (BioGRID) [PMID 34079125].
EPB41L4B interacts with GJD3 (BioGRID) [PMID 34079125]; H1-1 (BioGRID) [PMID 33961781]; H1-4 (BioGRID) [PMID 33961781]; H2AC11 (BioGRID) [PMID 33961781]; H2AC13 (BioGRID) [PMID 33961781]; H2AC15 (BioGRID) [PMID 33961781]; H2AC16 (BioGRID) [PMID 33961781]; H2AC17 (BioGRID) [PMID 33961781]; HNF4A (BIND) [PMID 14988562]; HNRNPL (BioGRID) [PMID 28611215]; HRAS (BioGRID) [PMID 30639242]; HSPA8 (BioGRID) [PMID 33961781]; KIF14 (BioGRID) [PMID 31586073]; KIF22 (IntAct/BioGRID) [PMID 26496610]; KRAS (BioGRID) [PMID 30639242, 34079125]; LAMC3 (BioGRID) [PMID 21988832]; LLGL2 (IntAct/BioGRID) [PMID 26496610]; LYN (BioGRID) [PMID 34079125]; MAGEB2 (BioGRID) [PMID 33961781]; MRFAP1 (BioGRID) [PMID 33961781]; NEIL1 (BioGRID) [PMID 33961781]; NPM3 (BioGRID) [PMID 33961781]; OCLN (BioGRID) [PMID 34079125]; PARD6B (IntAct/BioGRID) [PMID 26496610]; PCLAF (BioGRID) [PMID 33961781].
EPB41L4B interacts with PGAM4 (BioGRID) [PMID 33961781]; PPIA (IntAct/BioGRID) [PMID 26496610]; PRKCZ (IntAct/BioGRID) [PMID 31980649]; PRKRA (BioGRID) [PMID 33961781]; RAB21 (BioGRID) [PMID 33961781]; RAB35 (BioGRID) [PMID 34079125]; RAC1 (BioGRID) [PMID 31871319]; RNF123 (BioGRID) [PMID 29676528]; RNF43 (BioGRID) [PMID 34702444]; RPL11 (BioGRID) [PMID 33961781]; RPL13 (BioGRID) [PMID 33961781]; RPL14 (BioGRID) [PMID 33961781]; RPL3 (BioGRID) [PMID 33961781]; RPL31 (BioGRID) [PMID 33961781]; RPL4 (BioGRID) [PMID 33961781]; RPL7A (BioGRID) [PMID 33961781]; RPLP0 (BioGRID) [PMID 33961781]; RPS10 (BioGRID) [PMID 33961781]; RPS19 (BioGRID) [PMID 33961781]; RPS6 (BioGRID) [PMID 33961781]; RPS6KA2 (BioGRID) [PMID 31678930]; RPS8 (BioGRID) [PMID 33961781]; RPSA2 (BioGRID) [PMID 33961781]; SETD1A (BioGRID) [PMID 33961781]; SRPK2 (BioGRID) [PMID 26167880].
EPB41L4B interacts with SRSF1 (BioGRID) [PMID 33961781]; SRSF6 (BioGRID) [PMID 33961781]; STAU1 (BioGRID) [PMID 36232890]; SURF6 (BioGRID) [PMID 33961781]; TRAF2 (BioGRID) [PMID 33961781]; TRIM25 (BioGRID) [PMID 29117863]; UFL1 (BioGRID) [PMID 32807901]; WAPL (IntAct/BioGRID) [PMID 26496610]; ZC3H10 (BioGRID) [PMID 33961781]; ZCCHC10 (BioGRID) [PMID 33961781]; ZNF121 (BioGRID) [PMID 33961781]; ZRANB1 (BioGRID) [PMID 35944360].